Organism: Homo sapiens
Source: DoRothEA, low-confidence levels D and E
Confidence scale: A (highest, curated) to E (lowest, predicted from motifs or co-expression)

Confidence E, negative mode of regulation (1):
GSC

Confidence E, positive mode of regulation (320):
BAG4, CPEB1, KCNS1, NT5C3A, SMR3B, CYP2B6, CCL8, KDM1B, SMIM7, TPCN1, H2BC13, PIWIL2, OR13A1, TRIML2, PCDHGA3, MMS19, CERS5, RASSF8, NOP14, KATNIP, ZRANB1, UNKL, BMPR1B, DDX60, SMR3A,
VPS13B, APBA2, PALMD, TAF9, ASB10, PYROXD1, NDNF, NAV2, CCDC120, NDUFAF7, CABS1, SFTA3, GPM6A, PRKCH, TRDN, PCDH1, DNAJC21, ZC3H13, CSN1S1, PCIF1, MRGBP, PRODH, GTPBP2, AQP2, GHR,
CECR2, CENPH, OR7D2, SCO1, UBE2H, SLC24A1, MAPK10, TMEM255A, TMEM9, ZNF540, PRAME, PTPRN2, OR6K3, FBXO30, LOXHD1, SLC16A14, NTRK2, EDAR, CASQ1, MSGN1, ADCY5, THRA, PPEF1, ECM2, SLC7A13,
CFAP45, SEZ6, TACC2, THAP5, DLC1, CCDC54, ZC4H2, ARHGEF18, APLF, C16orf78, DDX42, PTPN12, TENT4A, KNSTRN, MUC4, SEZ6L2, CLEC4D, CER1, IGDCC4, RNF43, CACNA1D, OR52R1, DAAM2, SLC20A2, SCD5,
ADCY6, TENM4, POU5F1B, ARAF, PMCH, STARD3, TTN, LZTS2, IPCEF1, EVL, GJA4, CSNK1A1, USP6NL, NLRP11, C12orf42, HMCN1, AAMP, LAMB4, SH3TC2, H2BC9, ZBTB46, UBAC2, IGF2BP2, THAP7, CSNK2A3,
CPEB4, SERPINB9, KCNT2, CRNN, FEZF2, MYLK4, ZNF638, AHCYL2, RP1, SLC1A6, NAT1, ARHGAP11B, ADPRH, GC, MYB, FBXO2, ZNF670, DUSP11, LHFPL2, HAPLN3, CELF2, REM2, PCDH8, TACO1, PFKFB1,
BRD3, MGA, AFAP1L1, FRG2B, LGR4, TXLNA, ERVW-1, PTDSS1, WIPF2, ETV1, ZIC4, FGD3, CCDC81, TTLL7, CCPG1, BCAS1, OGG1, HEG1, YME1L1, IVNS1ABP, YJU2, SALL4, CKMT1A, EIF2AK4, ABTB3,
SEMA6D, ZFHX3, FAM107B, MAP4K2, CCDC180, U2SURP, ZBTB49, CD9, H3C7, NADK, ZNF853, ATXN1, NAT2, ADPGK, ZMPSTE24, DENND3, TMEM273, SLC31A2, SLU7, SLC7A8, PITX1, ASIC4, HEXIM2, ADIPOR1, RHOH,
MS4A4A, GIP, DAW1, RCAN1, HCRT, ARHGAP42, ORC3, TRIB3, GPBP1L1, SCN11A, RBM8A, TMEM182, ZP3, BANK1, THOC2, GNAS, OR14I1, FMO2, PHIP, ADGB, CRISP2, SPINK2, BCR, NKX2-1, SVIL,
ZMYM1, SASH1, NBL1, RXYLT1, KLHL31, LIX1, CRACDL, IFT88, LNPEP, CCNO, KRT25, ABCA4, SGK1, CCDC73, CHRNB4, BARHL1, GAS7, MYBBP1A, CKMT1B, ZFP64, SLC12A1, SPMIP8, PKD1L1, SRM, ABI3BP,
PPM1J, DZANK1, MEPE, ASPH, MROH7, H3C10, TSGA13, ADAMTS16, VSIG8, AP1B1, SOX6, TAGLN3, EGFLAM, TAS2R8, MYH7B, GLRB, CRYGA, SEPTIN6, TNFRSF9, RTN1, SPAG11B, RPS25, LDLRAP1, SDAD1, TAS2R1,
GPALPP1, OR1J4, DMRTA2, BEND6, FRG2, OLFM3, RBPMS2, TRDMT1, PKIB, UNCX, CCNB3, SH3YL1, GLRA2, GUCY2C, TUT7, PDZD2, DDX11, SUN5, ZNF202, CWC22, PLCE1, THYN1, ALDH1A1, BACH2, FAM177B,
RP1L1, WFDC2, NRK, HP, KIN, CCDC7, NEURL1B, ACAD8, PAQR3, GPRC5C, ADGRG6, MAP4K4, POU6F1, RALGAPB, SLC46A3, PIN4, PRSS56, ALAS2, MYOM3, MYH2

Transcription factor: EVX1 (even-skipped homeobox 1)
